Gene list: mitotic sister chromatid cohesion (GO:0007064)
Species: Caenorhabditis elegans
Database: WormEnrichr library GO Biological Process 2018
Set type: genes annotated to a Gene Ontology biological process

Genes (9):
ctf-8, dscc-1, evl-14, F40F4.7, F54E7.9, him-1, mau-2, scc-2, tim-1
